CBFB (Homo sapiens): relations recorded in MSigDB transcription factor motif sets

CBFB has its expression controlled by BPTF; FOXA1; FOXO4; GABPA; GABPB2; LEF1; NRF1; PAX4; POU3F2; SP1.